PD217523
Homo sapiens, Probes & Drugs

Targets (7):
- ADORA2B (adenosine A2b receptor): biochemical pActivity 6.23; cellular pActivity 6.23
- APEX1 (apurinic/apyrimidinic endodeoxyribonuclease 1): biochemical pActivity 4.75
- ESR2 (estrogen receptor 2): biochemical pActivity 5.03
- KDM4E (lysine demethylase 4E): biochemical pActivity 4.4
- L3MBTL1 (L3MBTL histone methyl-lysine binding protein 1): biochemical pActivity 4.65
- POLB (DNA polymerase beta): biochemical pActivity 4.45
- TDP1 (tyrosyl-DNA phosphodiesterase 1): biochemical pActivity 4.85
